Organism: Homo sapiens
Source: ChEA3 tissue library, cervix
Content: genes co-expressed with the factor in samples of this tissue

Co-expressed genes (300):
UTP11, ZNF669, RP11-422P24.9, RP13-198D9.4, FTLP10, MED7, SMIM19, EFHB, CLEC3A, MRPS23, SELENOH, RP11-1085N6.1, FMC1, ZNF843, CCL5, C9orf85, TRAPPC4, RWDD2A, MRPL57, CCDC174, SDF2, DEMA1, METTL25, ZSCAN5A, MYL10,
CCDC59, RP11-1016B18.1, RPLP0P2, HNRNPA3P6, LIPT1, RPS11P5, COPS5, SLU7, RP11-543P15.1, ZNHIT1, TSLIG1, FAM151B, ZNF90P3, SRP19, POMZP3, DCSTAMP, CCDC141, AL353898.1, TMEM126A, DBI, TMEM138, PABIR3, NGDN, CNOT4, PCDHA5,
FCGR2C, TLR10, LYSET, UQCRQ, CFAP107, NWD1, TNFSF14, RP11-383G6.4, SLC24A4, RCSD1, ZNF726, RP11-405L18.4, LPXN, RPL21P7, NDUFB1, SLC7A7, SYNE4, RP11-247I13.3, PPCS, PLA2G4C, RPS15AP11, ZNF20, LRRC25, CHST5, RP11-113I24.1,
COX6C, FBXO33, AC090498.1, RBM34, RP11-114H23.3, ZMYM6, PFDN5, CCDC150, GAPT, RP11-889L3.1, OLA1P2, ZNF432, THAP2, DEPDC4, TNFRSF9, SPACA9, APOC2, KLHL6, SLC35B1, DNAH9, RP11-452N17.1, CD36, ACSBG1, MUCL1, MTRNR2L3,
KCNA7, RIT1, AC016739.2, FBP1, GPR85, CENPW, IRGM, LAMTOR5, AC069542.1, LILRA2, AMD1P4, AC073055.2, IPO5P1, BOLA3, ZIM3, ZNF321P, GRIN2B, PKNOX1, SUPT4H1, RPL36A-HNRNPH2, RP11-48B14.1, LRTOMT, CRYZL1, ABHD1, EXOSC1,
MITD1, CATSPERG, ANAPC10, KGD4, RP3-455J7.3, RP13-585F24.1, ZNF430, RPL21P1, MRPL48, ABT1, SAR1B, LCMT2, COX17, SLAMF7, SLC51A, HAMP, RAD51C, PDGFA, RGCC, AC091633.2, CCNB3P1, ZNF394, SENP7, AC111200.2, CLEC12A,
RNF181, RASGEF1B, COXFA4, RPS27L, TBC1D27P, CTD-2287O16.1, WNT3, RP11-314A20.1, ZC3H8, USP16, ENDOV, PTPN2, MGAT4A, SSBP1, PAK3, DNTTIP2, RP11-597D13.7, ZFP82, VAV1, GABRG3, RPL39L, RBM22, CD300E, DHODH, COX18,
CELP, RP11-708L7.7, LSM8, SOX11, RPL34, CA5A, NDUFA6, TMEM266, RPL24P2, NEUROD2, AARD, RP11-49K24.6, ZNF487, RPL24P4, MAP3K8, RP11-706O15.8, SLC2A14, NOA1, RP11-139K1.2, TFEC, RP11-809N15.3, AC105339.1, PDCD6IPP2, RP11-333E13.4, RP11-580J4.1,
ZNF540, MTND1P10, IL7, RP11-586D19.1, RPL26L1, SENP2, CHCHD7, BCDIN3D, SYF2, IGFL2, ZNF716, TRA2A, HLA-DRB4, RPS29, RP11-34P1.1, GUSBP5, RPL12P15, COA6, RPL21, CDKAL1, ENO1P2, SCNM1, WDR17, PIK3CG, DCX,
FNIP2, KCNG4, RINL, PNLIPP1, CHURC1-FNTB, SEC61G, IFT22, LIMS1, CLEC5A, ZSWIM7, MAFF, APOC1, CLEC4D, NOD2, KCNJ5, FCER1G, TRMO, AC105443.2, KCNJ16, ZNF439, MARCO, AOX2P, ELOC, VMA22, ACP3,
SPATA21, LAIR1, MRPS18C, TIMM50, EIF1B, ZNF99, FAM221A, GTF2IRD2, RNFT1, DTWD2, HAGH, GPR34, IDO2, GEMIN6, BCL2L14, ZNF350, RSPH3, SDE2, KBTBD8, GLB1L, PET100, RP11-16F15.2, IL7R, RP11-119F7.6, AP006285.1,
AP006285.2, CZIB, MTND1P23, REXO1L1P, SHLD3, SDCCAG8, ING3, RP11-2I17.1, AIPL1, MRPL52, SNAPC1, TMEM130, SLC6A14, PIN4P1, SS18L2, METTL2B, CD52, UBL5, CTB-134H23.2, TANK, ATP5F1A, RSRC2, HAVCR2, IGHVII-30-43, SELENOS

Transcription factor: ZNF830 (zinc finger protein 830)
